Benign recurrent intrahepatic cholestasis 1
Homo sapiens, Enrichr library Rare Diseases GeneRIF ARCHS4 Predictions

Set type: genes associated with a disease
Resource: https://www.ncbi.nlm.nih.gov/gene/about-generif

Genes (200):
SLC9A3, OAT, TMEM82, GPA33, PLS1, APOA4, SLCO1B1, OTC, EPB41L4B, PCK1, MAOA, PRSS8, TMIGD1, IL13RA1, ALPI, MAT1A, NAALADL1, KRT20, ITIH4, G6PC1, CYP2J2, SEC16B, P4HB, ADAMDEC1, TM6SF2,
USH1C, DHRS11, CUBN, PLA2G2A, CREB3L3, DGAT1, MISP, GPT, PLCB3, MALL, F9, MYO5B, CDC42EP5, AMN, ABCG8, RETSAT, ACE2, MEP1B, ARHGEF16, SLC5A1, POF1B, SLC39A5, B3GALT5, XPNPEP2, CCL25,
TMEM54, BTNL3, FABP1, CYP2C9, DEFA6, MTTP, NBL1, ACSL5, SLC5A9, C8B, UGT2A3, TSPAN8, CYP4F12, SLC28A1, SLC7A9, HHLA2, MUC13, ANPEP, CYP4F2, ATRN, PRR15L, SDCBP2, GBA3, ITLN2, SLC6A19,
CDHR5, ABCG2, C17orf78, MYO1A, SLC1A1, PLA2G12B, PHGR1, SELENOP, OLFM4, ZG16, SI, AKR7A3, LASP1, VILL, TMEM253, UNC5CL, BTNL8, EPS8L2, BAIAP2L2, SLC51B, MBL2, HNF4G, LGALS4, HSD11B2, MTMR11,
SLC5A12, CFB, MOGAT2, CPO, GLYCTK, FABP6, SLC39A14, ENPEP, ATP1A1, ADGRG7, CLCA1, HP, SLC46A3, CCDC68, MUC3A, ALDOB, GNA11, GUCY2C, C11orf86, EPCAM, FCGBP, MTND4P20, ACOX1, VIL1, SLC15A1,
REG4, PAH, TM4SF20, ST14, HNF4A, ENTPD8, SLC17A4, CGN, PCK2, CDHR2, DEFA5, ACE, GUCA2B, CLRN3, ENTPD5, APOBEC1, CYP2C18, PLB1, PRAP1, FUT3, IL22RA1, SOWAHB, PBLD, NR1I2, GUCA2A,
PTPRH, B3GNT3, HKDC1, CES2, CDX2, AADAC, C8A, ADH1C, SLC2A2, MEP1A, EPS8L3, REG3A, MUC17, KHK, TUBAL3, DPP4, SOWAHA, AOC1, NHERF4, C1orf115, MALRD1, CAPN5, NR1H4, FABP2, CTNND1,
MTARC2, SUCLG2, CDH17, LRRC66, RBP2, DPEP1, MGAM, GLUD1, CLDN7, SLC23A1, UGT2B7, ISX, RP11-400G3.5, CDX1, NAT2, MYH14, SLC13A2, CHP2, MYO1D, MINK1, MGAT4B, PPP1R14D, CCL15-CCL14, A1CF, DMBT1
